organism morphology variant WBPhenotype:0000535
Caenorhabditis elegans, WormEnrichr library RNAi Phenotypes WormBase 2018

Set type: genes associated with a phenotype

Genes (419):
abi-1, ada-2, adsl-1, ahcy-1, ani-2, ant-1.3, apr-1, aptf-2, aptf-3, aptf-4, arf-5, arp-6, asg-1, baf-1, bcas-2, bli-3, bus-24, bus-8, bus-8A, C01B4.6, C05C10.5, C08B11.9, C15A11.2, C16D2.1, C17B7.4,
C26D10.7, C27D9.1, C27F2.10, cah-4, cap-2, cbp-3, cct-4, cdc-25.2, cdc-37, cdc-42, cdk-12, cdk-2, cdk-8, cdl-1, cdt-1, cec-7, ceh-13, ceh-20, ceh-32, ceh-6, cel-1, chk-1, chs-2, cir-1, cki-1,
clr-1, cogc-4, col-110, col-114, col-117, col-122, col-125, col-139, col-154, col-155, col-157, col-166, col-167, col-168, col-169, col-170, col-3, col-34, col-35, col-43, col-44, col-92, col-93, col-94, col-97,
col-98, cpz-1, csc-1, csnk-1, cye-1, cyk-4, cyp-42A1, die-1, din-1, dlc-1, dnsn-1, dohh-1, dpy-13, dpy-2, dpy-22, dpy-30, drl-1, dsh-1, dsh-2, duox-2, dxbp-1, eat-3, eff-1, egl-18, egl-27,
ego-1, eif-3.B, eif-3.F, eif-3.G, elb-1, elpc-2, elt-1, emb-4, etr-1, evl-20, exc-5, exos-4.1, eya-1, F23B12.4, F23H11.5, F31C3.6, F31F4.1, F33D4.6, F42A8.1, F49B2.6, F49C12.11, F49C12.12, F54C9.9, F54D12.4, F54D5.5,
far-1, fars-1, flh-1, fln-1, fnta-1, fzy-1, gei-17, gen-1, gex-2, gex-3, gkow-1, glp-1, gls-1, gmd-2, gpch-1, grdn-1, gsy-1, gtf-2E1, gtf-2H1, gtf-2H2C, ham-3, hasp-2, hbl-1, hel-1, his-1,
his-10, his-13, his-14, his-18, his-2, his-25, his-31, his-38, his-4, his-42, his-45, his-46, his-49, his-5, his-50, his-55, his-56, his-59, his-60, his-63, his-71, his-9, hlh-1, hlh-14, hlh-2,
hmg-1.2, hmg-3, hmg-4, hmgs-1, hmp-2, hmr-1, hnd-1, hsp-110, htz-1, icd-1, ifa-3, ifb-1, ifc-1, ifd-2, ifg-1, imb-2, ints-1, ints-4, ints-7, ipgm-1, irx-1, jun-1, K04C2.8, K07A12.5, kars-1,
kbp-1, kin-10, kin-18, kin-2, kin-20, klp-15, klp-16, lam-2, lam-3, lars-1, leo-1, let-19, let-268, let-502, let-504, let-526, let-60, let-607, let-721, lev-11, lin-13, lin-23, lin-35, lin-40, lin-5,
lin-9, lmn-1, lpr-5, lrp-1, lsm-4, lsm-6, lsy-22, M195.2, mag-1, mat-3, mcm-3AP, mcm-7, mdt-26, mdt-8, mel-26, mex-6, mlt-7, mlt-8, mog-1, mom-2, mom-5, mrck-1, mrg-1, mrpl-28, mrpl-47,
mspn-1, mtm-3, mua-6, myo-1, myo-2, myo-3, mys-1, nap-1, nas-37, ndg-4, nduf-11, nduf-6, nduf-7, neg-1, nekl-2, nhr-23, nhr-247, nhr-25, nhr-8, nhx-2, nkb-1, nlp-17, nmy-1, noah-1, nob-1,
nrf-6, nst-1, nstp-3, nuo-6, orc-2, pab-1, pad-2, pafo-1, pap-1, par-3, pash-1, pat-4, pat-9, pax-3, pbrm-1, pbs-6, pcyt-1, pdi-2, pfd-1, pfd-2, pfd-6, pkc-3, pmlr-1, popl-1, ppfr-4,
pqn-96, prp-17, prp-9, psf-1, psf-2, psf-3, ptp-3, R53.4, rab-7, ran-5, rbm-26, rme-8, rog-1, rpb-6, rpn-9, rps-17, rps-9, rpt-4, rsa-1, rtfo-1, ruvb-1, sand-1, sbp-1, scc-2, sdc-2,
sdha-1, sdhb-1, sec-24.2, set-16, sex-1, sfa-1, skr-10, skr-7, skr-8, skr-9, sld-2, sma-1, snu-13, sop-3, sor-1, sos-1, sox-2, spc-1, spd-1, spdl-1, sptf-3, spv-1, sqt-3, srd-42, srpa-72,
srv-17, sun-1, swsn-3, swsn-7, swsn-9, syf-2, sys-1, T02G5.7, T02H6.11, T04A8.7, T08B2.11, tac-1, tads-1, taf-1, taf-10, tbcd-1, tbx-33, tbx-8, tbx-9, tcer-1, ten-1, thoc-2, tiar-1, tin-9.2, tlf-1,
tln-1, tni-1, tol-1, tomm-22, trr-1, try-12, tsp-15, twk-31, tyms-1, ulp-1, unc-105, unc-112, unc-15, unc-45, unc-53, unc-54, unc-55, unc-73, unc-87, unc-97, unc-98, vab-1, vab-10, vab-19, vab-7,
vgln-1, vha-5, vps-11, vps-32.1, W02H5.16, W03C9.5, wbp-11, wdr-62, wve-1, xpo-1, Y19D10A.16, Y39A1A.22, Y39B6A.25, Y49E10.21, Y57G11C.31, zim-1, zim-3, zyg-8, zyg-9
